# benzethonium chloride CTD 00005485

Organism: Homo sapiens
Source: Enrichr library DSigDB
Set type: genes related to a drug: targets, kinase assay hits, perturbation signatures and literature links
Resource: http://tanlab.ucdenver.edu/DSigDB/DSigDBv1.0/

Genes (41):
- PAX8 (paired box 8)
- NFE2L2 (NFE2 like bZIP transcription factor 2)
- NFKB1 (nuclear factor kappa B subunit 1)
- PLA2G7 (phospholipase A2 group VII)
- RXRA (retinoid X receptor alpha)
- MDM4 (MDM4 regulator of p53)
- TP53 (tumor protein p53)
- KISS1R (KISS1 receptor)
- MLLT3 (MLLT3 super elongation complex subunit)
- HTT (huntingtin)
- ABCB1 (ATP binding cassette subfamily B member 1)
- CCL5 (C-C motif chemokine ligand 5)
- CCL2 (C-C motif chemokine ligand 2)
- USP1 (ubiquitin specific peptidase 1)
- IL6R (interleukin 6 receptor)
- AR (androgen receptor)
- CCL3 (C-C motif chemokine ligand 3)
- APAF1 (apoptotic peptidase activating factor 1)
- HDAC3 (histone deacetylase 3)
- SLC22A2 (solute carrier family 22 member 2)
- IDH1 (isocitrate dehydrogenase (NADP(+)) 1)
- CXCL8 (C-X-C motif chemokine ligand 8)
- KCNH2 (potassium voltage-gated channel subfamily H member 2)
- PPP1CA (protein phosphatase 1 catalytic subunit alpha)
- DRD1 (dopamine receptor D1)
- UBE2N (ubiquitin conjugating enzyme E2 N)
- MDM2 (MDM2 proto-oncogene)
- TDP1 (tyrosyl-DNA phosphodiesterase 1)
- MITF (melanocyte inducing transcription factor)
- CCL4 (C-C motif chemokine ligand 4)
- KCNA3 (potassium voltage-gated channel subfamily A member 3)
- TAAR1 (trace amine associated receptor 1)
- RAD52 (RAD52 DNA repair protein)
- CYP19A1 (cytochrome P450 family 19 subfamily A member 1)
- ESR1 (estrogen receptor 1)
- MC4R (melanocortin 4 receptor)
- CFTR (CF transmembrane conductance regulator)
- CASP9 (caspase 9)
- CASP3 (caspase 3)
- VEGFA (vascular endothelial growth factor A)
- ATXN2 (ataxin 2)
